microRNA set: Bcr
Species: Mus musculus
Database: miEAA, NPInter mature

microRNAs (11):
mmu-miR-1947-5p mmu-miR-880-3p mmu-miR-184-3p mmu-miR-10a-3p mmu-miR-505-3p mmu-miR-322-3p mmu-miR-1982-3p mmu-miR-377-3p mmu-miR-504-5p mmu-miR-10b-3p mmu-miR-339-3p
